# phosphatidylinositol 3-kinase complex

Organism: Mus musculus
Source: Gene Ontology annotations
Aspect: cellular component
Evidence codes: IBA biological aspect of ancestor; IEA electronic annotation; IPI physical interaction; ISO sequence orthology; TAS traceable author statement

A protein complex capable of phosphatidylinositol 3-kinase activity and containing subunits of any phosphatidylinositol 3-kinase (PI3K) enzyme. These complexes are divided in three classes (called I, II and III) that differ for their presence across taxonomic groups and for the type of their constituents. Catalytic subunits of phosphatidylinositol 3-kinase enzymes are present in all 3 classes; regulatory subunits of phosphatidylinositol 3-kinase enzymes are present in classes I and III; adaptor proteins have been observed in class II complexes and may be present in other classes too.

Genes annotated directly (8):
- Pik3r1 (phosphoinositide-3-kinase regulatory subunit 1): part of, TAS PMID:9988280; ISO
- Pik3r6 (phosphoinositide-3-kinase regulatory subunit 6): part of, IBA
- Pik3cg (phosphatidylinositol-4,5-bisphosphate 3-kinase catalytic subunit gamma): part of, ISO
- Pik3cb (phosphatidylinositol-4,5-bisphosphate 3-kinase catalytic subunit beta): part of, IBA; ISO
- Pik3ca (phosphatidylinositol-4,5-bisphosphate 3-kinase catalytic subunit alpha): part of, IPI with Pik3r3 PMID:7542745; ISO; IEA
- Pik3r5 (phosphoinositide-3-kinase regulatory subunit 5): part of, IBA; ISO; IEA
- Pik3r3 (phosphoinositide-3-kinase regulatory subunit 3): part of, IPI with Pik3ca PMID:7542745
- Pik3cd (phosphatidylinositol-4,5-bisphosphate 3-kinase catalytic subunit delta): part of, IBA

Further genes annotated to more specific terms (11):
Atg13, Atg14, Becn1, Becn2, Nrbf2, Pik3c3, Pik3r2, Pik3r4, Rb1cc1, Ulk1, Uvrag

Identifier: GO:0005942
Synonyms: 1-phosphatidylinositol 3-kinase complex; phosphoinositide 3-kinase complex; PI3K complex
Parent terms: is a transferase complex, transferring phosphorus-containing groups; is a membrane protein complex; part of extrinsic component of membrane
Child terms with annotated genes: phosphatidylinositol 3-kinase complex, class III (10); phosphatidylinositol 3-kinase complex, class I (9)
